# mhcii

Organism: Homo sapiens
Source: Harmonizome dataset GeneRIF Biological Term Annotations
Set type: biological term
Association: gene-biological term associations from literature-supported statements describing functions of genes
Measurement: association by literature curation

Genes (24):
HLA-DRB1, HLA-DRA, CD4, ANKRA2, CTSS, SNCA, CARM1, SCIMP, HLA-C, CTCF, BST2, MMP9, TRB, CREBBP, STAT3, F8, TRA, AP2A1, CIITA, RFXANK, RFXAP, PSMC5, IL10, AP2M1
